Organism: Mus musculus
Source: Gene Ontology annotations
Aspect: molecular function
Evidence codes: IEA electronic annotation; IMP mutant phenotype; ISO sequence orthology

Genes annotated directly (1):
- Arsg (arylsulfatase G): enables, IMP PMID:22689975; IEA; ISO

GO term: N-sulfoglucosamine-3-sulfatase activity
Catalysis of the hydrolysis of the 3-sulfate groups of the N-sulfo-D-glucosamine 3-O-sulfate units of heparin.
Identifier: GO:0033889
Parent terms: is a sulfuric ester hydrolase activity
